# Hereditary spherocytosis

Organism: Homo sapiens
Source: Enrichr library Jensen DISEASES
Set type: genes associated with a disease
Resource: http://diseases.jensenlab.org/

Genes (14):
KCTD6, ADD3, EMC10, ANXA7, CAVIN3, ANK2, ANK1, DNM2, SPTB, SLC26A8, OSGEP, EPB42, TAF3, PCMT1
